Gene set: Long_bone
Species: Homo sapiens
Database: Enrichr library Jensen TISSUES
Set type: genes or proteins expressed in a tissue or cell type
Resource: http://tissues.jensenlab.org/

Genes (57):
- ACAN (aggrecan)
- ACP5 (acid phosphatase 5, tartrate resistant)
- ALPL (alkaline phosphatase, biomineralization associated)
- AMER1 (APC membrane recruitment protein 1)
- ANKH (ANKH inorganic pyrophosphate transport regulator)
- ARHGAP28 (Rho GTPase activating protein 28)
- BCS1L (BCS1 ubiquinol-cytochrome c reductase complex chaperone)
- BGLAP (bone gamma-carboxyglutamate protein)
- BHLHA9 (basic helix-loop-helix family member a9)
- BMP2 (bone morphogenetic protein 2)
- BMP6 (bone morphogenetic protein 6)
- BMP7 (bone morphogenetic protein 7)
- CD68 (CD68 molecule)
- COL10A1 (collagen type X alpha 1 chain)
- COL1A1 (collagen type I alpha 1 chain)
- COL1A2 (collagen type I alpha 2 chain)
- COL2A1 (collagen type II alpha 1 chain)
- COMP (cartilage oligomeric matrix protein)
- CTSK (cathepsin K)
- EXT1 (exostosin glycosyltransferase 1)
- EXT2 (exostosin glycosyltransferase 2)
- EXTL2 (exostosin like glycosyltransferase 2)
- FAM20C (FAM20C golgi associated secretory pathway kinase)
- FBN1 (fibrillin 1)
- FGF23 (fibroblast growth factor 23)
- FGFR2 (fibroblast growth factor receptor 2)
- FGFR3 (fibroblast growth factor receptor 3)
- GALNT3 (polypeptide N-acetylgalactosaminyltransferase 3)
- GDF5 (growth differentiation factor 5)
- HSPG2 (heparan sulfate proteoglycan 2)
- IBSP (integrin binding sialoprotein)
- IGF1 (insulin like growth factor 1)
- IHH (Indian hedgehog signaling molecule)
- LIFR (LIF receptor subunit alpha)
- LRP5 (LDL receptor related protein 5)
- MATN3 (matrilin 3)
- MEPE (matrix extracellular phosphoglycoprotein)
- MMP13 (matrix metallopeptidase 13)
- NPPC (natriuretic peptide C)
- PHOSPHO1 (phosphoethanolamine/phosphocholine phosphatase 1)
- PTH (parathyroid hormone)
- PTH1R (parathyroid hormone 1 receptor)
- PTHLH (parathyroid hormone like hormone)
- RUNX2 (RUNX family transcription factor 2)
- SHOX (SHOX homeobox)
- SLC26A2 (solute carrier family 26 member 2)
- SLCO2A1 (solute carrier organic anion transporter family member 2A1)
- SOST (sclerostin)
- SOX9 (SRY-box transcription factor 9)
- SP7 (Sp7 transcription factor)
- SPARC (secreted protein acidic and cysteine rich)
- SPP1 (secreted phosphoprotein 1)
- TBCE (tubulin folding cofactor E)
- TGFB1 (transforming growth factor beta 1)
- TNFRSF11A (TNF receptor superfamily member 11a)
- TNFRSF11B (TNF receptor superfamily member 11b)
- TNFSF11 (TNF superfamily member 11)
